Organism: Homo sapiens
Source: Probes & Drugs

Targets (7):
- HDAC10 (histone deacetylase 10): cellular pActivity 8.44
- HDAC8 (histone deacetylase 8): cellular pActivity 5.02
- NCOR2 (nuclear receptor corepressor 2): cellular pActivity 7.37
- HDAC6 (histone deacetylase 6): cellular pActivity 5.55
- HDAC1 (histone deacetylase 1): cellular pActivity 7.4
- HDAC2 (histone deacetylase 2): cellular pActivity 7.05
- HDAC3 (histone deacetylase 3): cellular pActivity 7.37

Compound: PD134232
